Organism: Homo sapiens
Source: DSigDB
Evidence: approved drug, ChEMBL activity

Targets (4):
- GMNN (geminin DNA replication inhibitor): Potency 259.3 nM
- HIF1A (hypoxia inducible factor 1 subunit alpha): Potency 1.3 nM
- IDH1 (isocitrate dehydrogenase (NADP(+)) 1): Potency 7079.5 nM; Potency 14125.4 nM
- NPSR1 (neuropeptide S receptor 1): Potency 3981.1 nM

Compound: amcinonide
